# rixosome complex

Organism: Aspergillus nidulans FGSC A4
Source: Gene Ontology annotations
Aspect: cellular component
Evidence codes: IBA biological aspect of ancestor; IEA electronic annotation

A conserved RNA endonuclease complex required for spreading and epigenetic inheritance of heterochromatin. The rixosome contains six unique subunits: three structural subunits (Crb3, Rix1, and Ipi1) which form the core of the complex, and three catalytic subunits (the endonuclease Las1, the polynucleotide kinase Grc3, and the AAA-type ATPase Mdn1), which are involved in the processing of ribosomal RNA precursors. All subunits are essential for viability and are conserved from yeast to mammals, including humans.

Genes annotated directly (2):
- ipi1: part of, IBA
- ANIA_04771 (putative ribosomal assembly complex component Ipi3): part of, IBA; IEA

Identifier: GO:0120330
Parent terms: is a endoribonuclease complex
